Organism: Danio rerio
Source: Gene Ontology annotations
Aspect: biological process
Evidence codes: IBA biological aspect of ancestor

Genes annotated directly (2):
- abcd1 (ATP binding cassette subfamily D member 1): involved in, IBA
- abcd4 (ATP binding cassette subfamily D member 4): involved in, IBA

GO term: very long-chain fatty acid catabolic process
The chemical reactions and pathways resulting in the breakdown of a very long-chain fatty acid. A very long-chain fatty acid has an aliphatic tail containing more than 22 carbons.
Identifier: GO:0042760
Synonyms: very-long-chain fatty acid breakdown; very-long-chain fatty acid catabolic process; very-long-chain fatty acid catabolism; very-long-chain fatty acid degradation
Parent terms: is a very long-chain fatty acid metabolic process; is a fatty acid catabolic process
